Organism: Xenopus laevis
Source: Gene Ontology annotations
Aspect: biological process
Evidence codes: IEA electronic annotation

Genes annotated directly: acts upstream of or within, IEA (16):
- met.L (MET proto-oncogene, receptor tyrosine kinase L homeolog)
- plxna1.L (plexin A1 L homeolog)
- plxna1.S (plexin A1 S homeolog)
- plxna2.L (plexin A2 L homeolog)
- plxna2.S (plexin A2 S homeolog)
- plxna3.L (plexin A3 L homeolog)
- plxna4.L (plexin A4 L homeolog)
- plxna4.S (plexin A4 S homeolog)
- plxnb1.L (plexin B1 L homeolog)
- plxnb1.S (plexin B1 S homeolog)
- plxnb2.L (plexin B2 L homeolog)
- plxnb2.S (plexin B2 S homeolog)
- plxnb3.S (plexin B3 S homeolog)
- plxnc1.L (plexin C1 L homeolog)
- plxnd1.L (plexin D1 L homeolog)
- plxnd1.S (plexin D1 S homeolog)

GO term: semaphorin-plexin signaling pathway
The series of molecular signals generated as a consequence of a semaphorin receptor (composed of a plexin and a neurophilin) binding to a semaphorin ligand.
Identifier: GO:0071526
Synonyms: semaphorin-plexin signalling pathway
Parent terms: is a cell surface receptor signaling pathway
